# autosomal dominant dyskeratosis congenita 6

Organism: Homo sapiens
Source: Alliance of Genome Resources disease annotations
Evidence codes: IAGP association of genotype and phenotype

A dyskeratosis congenita that has material basis in an autosomal dominant mutation of ACD on chromosome 16q22.1.

Associated genes (1):
- ACD (ACD shelterin complex subunit and telomerase recruitment factor): implicated, IAGP

Identifier: DOID:0070023
Synonyms: ACD-RELATED SHORT TELOMERE SYNDROME; DKCA6
Parent terms: is a Autosomal Dominant Dyskeratosis Congenita
